Transcription factor: ZNF577 (zinc finger protein 577)
Species: Homo sapiens
Database: ChEA3 tissue library, cervix
Content: genes co-expressed with the factor in samples of this tissue

Co-expressed genes (300):
ST6GALNAC3 RGN TSPAN2 KLHL20 ARHGAP6 SHLD2P1 GSPT2 ZNF25 OSR1 SEPTIN7P9 RP11-58A11.2 CYP7A1 RP11-323I15.2 MOB4 CTD-2311A18.1 ARMCX1 PSMB3P2 DSE CD300C RPL36AP41 CTD-2192J16.20 PAQR8 RPL11P5 ARFIP1 RP13-926M18.1
RP3-340H11.2 TBC1D19 EOGT ITGA4 ANKRD7 AC006539.2 CD207 MTM1 RPL6P12 MBIP PXK MSANTD3-TMEFF1 NAT1 RP11-6C10.1 RIN2 RP11-214O14.1 RBBP9 L3MBTL3 RP11-64K12.1 GSKIP ASH2L DYNC1I2 UBE2QL1 EN2 PDPN
ARL1 CHMP3 TRIP11 ZNF287 RPL21P39 TMEM184C TFF2 PTMAP3 PRDM8 SPOP SLC25A30 ZNF136 TXLNB CTD-2410N18.1 PCDHB9 SCPEP1 RNF146 PLEKHH2 CNOT6LP1 SMIM3 UFSP2 RP11-296O14.1 EVC2 DZIP1 SCOC
BORCS7 RPS15AP12 SIRPA RP11-1396O13.2 IRAK4 RPL21P123 RP11-458I7.1 HACD4 RP1-273G13.1 BMPR2 CCL19 MOB1B TMEM150C RPL6P30 TM2D2 LACC1 PTCHD4 STX12 NPM1P30 STAM2 DENND2A TACC1 LAYN XRN2 MT1L
SPATA6 RP11-7D5.2 TXNL1 BCAP29 VDR B3GALNT1 ANTXR2 TMEM255B VCAN FYTTD1 N4BP2L1 MMP3 SGCB NEK6 CD1E DUSP18 ARLN GPRASP3 IFNAR1 ZNF85 RP11-722G7.1 TCEAL8 ZNF157 CAP1P2 GNAQ
IFT57 FTOP1 RBP1 PEX2 ZIK1 RPL6P29 ANAPC13 BLOC1S5 MARCKS TMX3 ZNF177 APAF1 ZDHHC22 RBM7 SCP2 KBTBD3 EEA1 DOK6 VPS4B GHR OAT JCAD LRCH1 RP11-8J23.1 CRNKL1
ZBTB38 MPHOSPH6 CMTM6 PKIB PKIA RP11-12A2.1 CWC27 TIGD7 RPS4XP19 KRABD5 NFYB EXOC1 ZSCAN23 RP11-697N18.1 FO538757.2 C1orf21 CHGB DDX11L9 SLC6A4 DCTN4 EHD3 ANP32AP1 IFI27L2 PHAX PCDHGB5
RAB2A STX7 HMGB1P41 TCF7L1 GIN1 RP5-1068B5.1 PDCD1LG2 SPATA31A7 LRRC49 ACTR3P2 UFM1 SRPX HAUS1 TSNAX RP11-1060J15.5 NUDT11 VPS26A SLC7A8 DKK3 HMGB1P9 RP11-110J1.2 IER3IP1 MAGED1 RP11-213G2.5 ZNF807P
APLF CHMP2B SATB1 MYL6P5 ZNF209P CGGBP1 RPS15AP17 FEZ1 RPL10AP5 CLEC4F RPS6P2 LHFPL6 MLPH FAM78B SERINC1 AC073900.4 RHOJ CTD-3066C23.1 ENC1 RP11-348M3.2 RP11-94D20.1 OR2C1 PCMTD1P2 XAGE5 NIFKP2
RPL23AP22 AC005019.2 EIF5A2 FTLP5 RPL23AP63 ARF4P1 MICOS10-NBL1 FABP5P11 RP11-63E16.1 UQCRFS1P2 UPK3A ZFP37 LOXHD1 INHBA H3P12 ZNF260 HS3ST3A1 RPL15P20 EIF2S2P2 KBTBD11 RPL32P31 ANXA5 RP11-334L9.1 RPL12P26 ZNF606
F2RL1 LPAR1 RPS11P7 ARHGAP31 RP11-5P22.1 GPR137B ZNF391 ZNF518B GPAT3 CYP27A1 RPL12P29 RP11-1036F1.1 FRG1 ASF1A SLC25A5P5 AC104843.3 EDA2R ADH5 AL353662.1 RABL3 SYT1 TNFRSF8 CTA-440B3.1 SNX6 ZNF14
RP11-397E7.1 RP11-254G11.1 ZNF627 RP11-346C16.4 ZC3H13 RPL12P27 NRP2 B4GALT6 DHX29 SULT6B1 MMP14 CROT TMEM273 CYYR1 MAGEH1 ZNF654 RAB9B FNDC4 C19orf18 EEF1B2P1 RASL11B GNA13 CLDN11 HSPA8P9 UBE2D3
